Organism: Homo sapiens
Source: Enrichr library lncHUB lncRNA Co-Expression
Set type: genes whose expression correlates most with the named gene across public RNA-seq samples
Resource: https://amp.pharm.mssm.edu/lnchub/

Genes (99):
- ADGRE2 (adhesion G protein-coupled receptor E2)
- ARL17A (ARF like GTPase 17A)
- ARL17B (ARF like GTPase 17B)
- ARRDC5 (arrestin domain containing 5)
- ATG16L2 (autophagy related 16 like 2)
- ATP8B4 (ATPase phospholipid transporting 8B4 (putative))
- BAHCC1 (BAH domain and coiled-coil containing 1)
- BIN2 (bridging integrator 2)
- BTBD18 (BTB domain containing 18)
- C11orf21 (chromosome 11 open reading frame 21)
- C16orf54 (chromosome 16 open reading frame 54)
- CARD8 (caspase recruitment domain family member 8)
- CATSPER2 (cation channel sperm associated 2)
- CCDC200 (coiled-coil domain containing 200)
- CD33 (CD33 molecule)
- CHST12 (carbohydrate sulfotransferase 12)
- CNTRL (centriolin)
- DCLRE1C (DNA cross-link repair 1C)
- DNHD1 (dynein heavy chain domain 1)
- DOCK2 (dedicator of cytokinesis 2)
- EBLN2 (endogenous Bornavirus like nucleoprotein 2)
- EMB (embigin)
- FAM186B (family with sequence similarity 186 member B)
- FAM78A (family with sequence similarity 78 member A)
- FES (FES proto-oncogene, tyrosine kinase)
- FLT3 (fms related receptor tyrosine kinase 3)
- GAB3 (GRB2 associated binding protein 3)
- GAPT (GRB2 binding adaptor protein, transmembrane)
- GOLGA8H (golgin A8 family member H)
- GOLGA8J (golgin A8 family member J)
- GOLGA8K (golgin A8 family member K)
- GOLGA8M (golgin A8 family member M)
- GOLGA8N (golgin A8 family member N)
- GOLGA8O (golgin A8 family member O)
- GOLGA8Q (golgin A8 family member Q)
- GOLGA8R (golgin A8 family member R)
- GOLGA8S (golgin A8 family member S)
- GOLGA8T (golgin A8 family member T)
- HACD4 (3-hydroxyacyl-CoA dehydratase 4)
- HSH2D (hematopoietic SH2 domain containing)
- IKZF1 (IKAROS family zinc finger 1)
- ITGA4 (integrin subunit alpha 4)
- LAIR1 (leukocyte associated immunoglobulin like receptor 1)
- LRRC37A (leucine rich repeat containing 37A)
- LRRC37A2 (leucine rich repeat containing 37 member A2)
- MACROH2A1 (macroH2A.1 histone)
- MDM4 (MDM4 regulator of p53)
- MPHOSPH9 (M-phase phosphoprotein 9)
- MS4A4E (membrane spanning 4-domains A4E)
- MYO1G (myosin IG)
- NAIP (NLR family apoptosis inhibitory protein)
- NCKAP1L (NCK associated protein 1 like)
- NFE2 (nuclear factor, erythroid 2)
- NKTR (natural killer cell triggering receptor)
- NPIPB2 (nuclear pore complex interacting protein family member B2)
- NPIPB3 (nuclear pore complex interacting protein family member B3)
- NPIPB5 (nuclear pore complex interacting protein family member B5)
- NPIPB6 (nuclear pore complex interacting protein family member B6)
- NPIPB8 (nuclear pore complex interacting protein family member B8)
- NPIPB9 (nuclear pore complex interacting protein family member B9)
- NUTM2G (NUT family member 2G)
- OGT (O-linked N-acetylglucosamine (GlcNAc) transferase)
- P2RX1 (purinergic receptor P2X 1)
- PARVG (parvin gamma)
- PIK3R6 (phosphoinositide-3-kinase regulatory subunit 6)
- PLCB2 (phospholipase C beta 2)
- RAB37 (RAB37, member RAS oncogene family)
- RASGRP2 (RAS guanyl releasing protein 2)
- RGL4 (ral guanine nucleotide dissociation stimulator like 4)
- RGS18 (regulator of G protein signaling 18)
- RNF24 (ring finger protein 24)
- RSKR (ribosomal protein S6 kinase related)
- S100PBP (S100P binding protein)
- S100Z (S100 calcium binding protein Z)
- SEC31B (SEC31 homolog B, COPII component)
- SIRPB2 (signal regulatory protein beta 2)
- SPDYE1 (speedy/RINGO cell cycle regulator family member E1)
- SPDYE16 (speedy/RINGO cell cycle regulator family member E16)
- SPDYE17 (speedy/RINGO cell cycle regulator family member E17)
- SPDYE2 (speedy/RINGO cell cycle regulator family member E2)
- SPDYE21 (speedy/RINGO cell cycle regulator family member E21)
- SPDYE2B (speedy/RINGO cell cycle regulator family member E2B)
- SPDYE3 (speedy/RINGO cell cycle regulator family member E3)
- SPDYE5 (speedy/RINGO cell cycle regulator family member E5)
- SPDYE6 (speedy/RINGO cell cycle regulator family member E6)
- SPDYE8 (speedy/RINGO cell cycle regulator family member E8)
- SPDYE9 (speedy/RINGO cell cycle regulator family member E9)
- SPN (sialophorin)
- SRGN (serglycin)
- TASL (TLR adaptor interacting with endolysosomal SLC15A4)
- TEC (tec protein tyrosine kinase)
- TEX52 (testis expressed 52)
- TMEM106A (transmembrane protein 106A)
- TSPAN32 (tetraspanin 32)
- TSSK3 (testis specific serine kinase 3)
- TSSK4 (testis specific serine kinase 4)
- ZMYM6 (zinc finger MYM-type containing 6)
- ZNF169 (zinc finger protein 169)
- ZNF70 (zinc finger protein 70)

Gene list: LINC01585
